microRNA set: CAUCACG
Species: Mus musculus
Database: miEAA, miRBase Seed family mature

microRNAs (1):
mmu-miR-592-3p
